Organism: Homo sapiens
Source: Harmonizome dataset GO Biological Process Annotations
Set type: biological process
Association: gene-biological process associations from curated gene annotations
Measurement: association by literature curation

Genes (13):
- AHI1 (Abelson helper integration site 1)
- GPC3 (glypican 3)
- HES1 (hes family bHLH transcription factor 1)
- HES5 (hes family bHLH transcription factor 5)
- HNF1B (HNF1 homeobox B)
- KLHL3 (kelch like family member 3)
- LGR4 (leucine rich repeat containing G protein-coupled receptor 4)
- OSR1 (odd-skipped related transcription factor 1)
- PKD1 (polycystin 1, transient receptor potential channel interacting)
- TACSTD2 (tumor associated calcium signal transducer 2)
- WNK4 (WNK lysine deficient protein kinase 4)
- WNT11 (Wnt family member 11)
- WNT9B (Wnt family member 9B)

Gene set: nephron tubule morphogenesis
The process in which the anatomical structures of a nephron tubule are generated and organized. A nephron tubule is an epithelial tube that is part of the nephron, the functional part of the kidney. (Gene Ontology, GO_0072078)
Link: http://amigo.geneontology.org/amigo/term/GO:0072078
